# Fetal Hypoxia

Organism: Homo sapiens
Source: Harmonizome dataset DisGeNET Gene-Disease Associations
Set type: disease
Association: gene-disease associations curated from genetic association studies
Measurement: genetic association by data aggregation from genome-wide association and other genetic association studies

Genes (18):
NR3C1, CRHR1, PRKCB, HSPA14, IGFBP1, BDNF, CRHR2, MMP13, EGR1, EPO, ENG, NOS1, HSPD1, MMP1, SESN2, VEGFA, GFAP, CRH

Link: https://www.disgenet.org/browser/0/1/0/C0349489
